ZNF276 (zinc finger protein 276)
Homo sapiens, ChEA3 tissue library, brain

Content: genes co-expressed with the factor in samples of this tissue

Co-expressed genes (300):
TUBGCP6 NPIPA1 MICAL3 KCNT1 LENG8 ACAP3 RP11-1212A22.1 PKD1P1 SPTBN4 ABCC8 JAKMIP3 RP11-958N24.1 RGS11 CES4A SNRNP70 GOLGA8A PKD1 IDUA HIP1R NRBP2 BIN1 MROH1 TNK2 PLCH2 SRCIN1
PDIA2 ANKRD24 CHD5 VWA5B2 PNPLA7 DNAH1 NPIPB5 CACNA1A ZDHHC11B MCF2L AP1G2 PLXNB3 ADGRB1 MYO15B GOLGA8B GRIN1 MAPK8IP3 ABCA2 MIB2 YJEFN3 AC138969.4 CORO6 MAN2C1 TSPOAP1 DSCAML1
PHLDB1 MYO18A WASH5P KAT2A PLEKHG5 SEC14L5 TRANK1 RP11-5A19.5 TSPYL2 NOXA1 MICALL2 SPEG CALCOCO1 KIFC2 LMTK1 DENND3 RAP1GAP MINK1 GRIPAP1 CACNA1B MAST1 CDK18 AP3B2 ZSWIM8 INF2
SHISA7 CARNS1 KRTAP5-1 PPFIA4 UBAP1L USP54 CERCAM PKD1P6 SYCE1 NPIPB3 PKD1P5 INTS1 HSF4 NCOR2 FAM153B CACNA1I PLEC MLLT6 PILRB MGRN1 SRRM3 SUN2 NFASC NUMA1 OGFR
HERC2P2 KIAA0930 LMTK3 B3GAT1 TBC1D9B ZFYVE28 ALS2CL ARHGEF1 MYRF SAFB2 CC2D1A TMEM259 FAM153A GIGYF1 WNK2 PITPNM2 GGT7 DPP7 TLE2 SNX32 IGSF8 DNAJB2 PPIP5K1 ABTB1 HAPLN2
PNPLA6 ARHGAP23 TMEM63A SZT2 SH3PXD2A HR CKMT1B SOX8 MAPKBP1 MAN2A2 SLC6A7 CACNA1C PICK1 ANAPC2 NISCH CABP1 VIPR1 COL11A2 TNS2 TRIM9 SIN3B ANKRD30BL IZUMO4 MOG DMPK
UNC5A RHOT2 PLEKHH1 MAP7 BICDL1 ZBTB47 EPHB6 MUC6 HDAC10 SYT7 DGKZ ARHGEF4 SEPTIN4 TPPP ACADVL RNF112 KIF1C COL16A1 FMNL1 RP11-652G5.2 SUGP2 VPS9D1 TRIM17 MYH14 PACS2
TOM1L2 MICAL2 NFIX ADGRB2 MADD ASIC3 MAPK11 SOX10 COBL WASH2P SGSM2 DAAM2 KNDC1 DLGAP3 CHRD CENPT SHANK1 PPP1R12C RTEL1-TNFRSF6B CUL9 RSRP1 TBC1D17 ADAM11 CIT FAM90A11
CNP NPM2 HID1 SCNN1D KCNH3 GPS2P2 APLP1 JPH4 RAPGEFL1 ATN1 MTUS2 CEP170B SRRM2 DNM1 CCDC57 BRSK1 PRR18 MPRIP MATCAP1 SLC22A17 NDRG1 GAK STX1A GPC1 CACNG8
APBB1 SLC6A1 SH3GLB2 RAPGEF3 CNTNAP1 EVI5L CCDC78 KLC2 CLIP2 LCNL1 PTGDS PDE4A IQSEC1 TRIM54 CIC LTBP3 ARAP1 NPDC1 AGAP3 GALNT9 RP5-1187M17.10 BDH1 EVL MAP3K10 SLC22A8
TPCN1 GPRC5B CROCC TMEM235 SBF1 MTSS2 CAMTA2 RHPN1 CLUH LGI4 TECPR2 SMG5 P2RX7 NPEPL1 DLGAP2 ROGDI KCNIP3 SYNGAP1 CCDC136 LGI3 C2orf72 MAP3K12 TTBK1 KIF1A PIP5K1C
GOLGA7B PCNT PNMA3 BEGAIN CNDP1 KMT2D ARHGEF17 RHBDL1 DCTN1 CTIF SSH3 TF CCNL2 CTSF TNXB RASGRF1 ST8SIA5 GNAO1 TSPAN7 IQSEC3 TRPM2 SLC26A1 CRYAB CYP46A1 RPS6KL1
